Organism: Homo sapiens
Source: Harmonizome dataset Pathway Commons Protein-Protein Interactions
Set type: interacting protein
Association: protein-protein associations from low-throughput or high-throughput protein-protein interaction data
Measurement: association by data aggregation

Genes (38):
- ADARB2 (adenosine deaminase RNA specific B2 (inactive))
- ALDH18A1 (aldehyde dehydrogenase 18 family member A1)
- ALPP (alkaline phosphatase, placental)
- ARID5B (AT-rich interaction domain 5B)
- BCKDK (branched chain keto acid dehydrogenase kinase)
- BEND3 (BEN domain containing 3)
- CENPV (centromere protein V)
- CHD2 (chromodomain helicase DNA binding protein 2)
- CHD8 (chromodomain helicase DNA binding protein 8)
- DHX30 (DExH-box helicase 30)
- FAM120C (family with sequence similarity 120 member C)
- H2BC21 (H2B clustered histone 21)
- HNF4A (hepatocyte nuclear factor 4 alpha)
- INO80B (INO80 complex subunit B)
- OGT (O-linked N-acetylglucosamine (GlcNAc) transferase)
- ONECUT1 (one cut homeobox 1)
- PARP12 (poly(ADP-ribose) polymerase family member 12)
- PPP1R10 (protein phosphatase 1 regulatory subunit 10)
- RANGAP1 (Ran GTPase activating protein 1)
- RBAK (RB associated KRAB zinc finger)
- RBMY1A1 (RNA binding motif protein Y-linked family 1 member A1)
- RREB1 (ras responsive element binding protein 1)
- RSBN1 (round spermatid basic protein 1)
- SART1 (spliceosome associated factor 1, recruiter of U4/U6.U5 tri-snRNP)
- SPTBN1 (spectrin beta, non-erythrocytic 1)
- STOM (stomatin)
- SUMO1 (small ubiquitin like modifier 1)
- UBC (ubiquitin C)
- WDR33 (WD repeat domain 33)
- ZMYND11 (zinc finger MYND-type containing 11)
- ZNF106 (zinc finger protein 106)
- ZNF174 (zinc finger protein 174)
- ZNF362 (zinc finger protein 362)
- ZNF462 (zinc finger protein 462)
- ZNF592 (zinc finger protein 592)
- ZNF687 (zinc finger protein 687)
- ZNF768 (zinc finger protein 768)
- ZSCAN12 (zinc finger and SCAN domain containing 12)

Gene list: ZNF317
zinc finger protein 317.  (NCBI Entrez Gene Database, 57693)
Link: http://www.ncbi.nlm.nih.gov/gene/57693
